Organism: Homo sapiens
Source: Gene Ontology annotations
Aspect: biological process
Evidence codes: IMP mutant phenotype

Genes annotated directly (1):
- TERF1 (telomeric repeat binding factor 1): involved in, IMP (has input NABP2) PMID:25589350

GO term: negative regulation of establishment of protein localization to telomere
Any process that stops, prevents or reduces the frequency, rate or extent of establishment of protein localization to telomere.
Identifier: GO:1904850
Synonyms: down regulation of establishment of protein localisation to telomere; down regulation of establishment of protein localization to chromosome, telomeric region; down regulation of establishment of protein localization to telomere; down-regulation of establishment of protein localisation to telomere; down-regulation of establishment of protein localization to chromosome, telomeric region; down-regulation of establishment of protein localization to telomere
Parent terms: is a regulation of establishment of protein localization to telomere; is a negative regulation of establishment of protein localization
Regulates: negatively regulates establishment of protein localization to telomere
